Organism: Caenorhabditis elegans
Source: Gene Ontology annotations (part 1 of 2)
Aspect: cellular component
Further genes annotated only to more specific terms: 1584
Evidence codes: EXP inferred from experiment; IBA biological aspect of ancestor; IC inferred by curator; IDA direct assay; IEA electronic annotation; IMP mutant phenotype; ISM sequence model; ISS sequence or structural similarity; NAS non-traceable author statement; TAS traceable author statement

Genes annotated directly (102):
- acd-1 (DEgenerin Like): located in, IC PMID:18701922; IEA
- ags-3 (Activator of G protein signaling;TPR_REGION domain-containing protein;Tetratricopeptide repeat protein 28): located in, IDA PMID:21832186
- apy-1 (Apyrase apy-1): is active in, IBA | located in, IMP PMID:18216284
- avr-14 (Ig-like domain-containing protein;Neurotransmitter-gated ion-channel ligand-binding domain-containing protein): located in, IDA PMID:10716995; IEA
- bar-1 (Beta-catenin/armadillo-related protein 1): located in, IDA PMID:15820693; EXP PMID:9716532; IEA
- bli-4 (Endoprotease bli-4): located in, NAS PMID:7774813; IEA
- bus-1 (Acyltransferase): is active in, IBA | located in, IDA PMID:19035336
- C38H2.2 (Glycoprotein-N-acetylgalactosamine 3-beta-galactosyltransferase 1): located in, IEA; ISS
- cdc-42 (Cell division control protein 42 homolog): located in, IDA PMID:8824291
- cdr-1 (CaDmium Responsive): located in, ISS PMID:12189149
- ced-10 (Ras-related protein ced-10): located in, IDA PMID:8824291
- ced-3 (Cell death protein 3 subunit p17): located in, IDA PMID:9651369
- ced-4 (Cell death protein 4): located in, IDA PMID:9027313
- ced-9 (Apoptosis regulator ced-9): located in, IDA PMID:9027313
- clc-2 (Clc-like protein 2): located in, NAS PMID:10395899; IEA
- clc-5 (Clc-like protein 5): located in, NAS PMID:10395899; IEA
- clec-38 (C-type lectin domain-containing protein 38): located in, NAS PMID:18434533; IEA
- del-10 (Degenerin-like protein del-10): located in, EXP PMID:17761667; IEA
- dkf-1 (Serine/threonine-protein kinase dkf-1): located in, EXP PMID:16613841; IDA PMID:16613842; IEA
- dkf-2 (Serine/threonine-protein kinase dkf-2): located in, EXP PMID:17728253; IDA PMID:19371715; IEA
- eat-16 (RGS domain-containing protein;Regulator of G-protein signaling 7): located in, IDA PMID:19923320
- eat-6 (Sodium/potassium-transporting ATPase subunit alpha): located in, IDA PMID:9704004; IEA
- egl-36 (Potassium voltage-gated channel protein egl-36): located in, IEA; ISS
- egl-47 (putative G-protein coupled receptor egl-47): located in, IEA; ISS PMID:15456826
- F53B1.2 (Sphingomyelin synthase-related 1): located in, NAS PMID:14685263; IEA
- fat-3 (Delta(6)-fatty-acid desaturase fat-3;Fatty acid desaturase domain-containing protein): is active in, IBA | located in, IC PMID:9480865; IEA
- fce-1 (CAAX prenyl protease 1 homolog): located in, IDA PMID:12487630; IEA
- fce-2 (CAAX prenyl protease 2): located in, IDA PMID:12487630; IEA
- flr-1 (amiloride-sensitive sodium channel family protein): located in, IDA PMID:9751741; IEA
- glb-26 (Globin-like protein 26): located in, IDA PMID:23251335
- haf-4 (ABC-type antigen peptide transporter): is active in, IBA | located in, IDA PMID:19403699; IEA
- haf-9 (ABC-type antigen peptide transporter): is active in, IBA | located in, IDA PMID:19403699; IEA
- hid-1 (Protein HID1): is active in, IBA | located in, IDA PMID:21115972
- hmt-1 (Heavy metal tolerance factor 1): located in, IDA PMID:20886084; IEA
- ina-1 (Integrin alpha ina-1): located in, EXP PMID:20226672; IDA PMID:9247263; IEA
- itr-1 (Inositol 1,4,5-trisphosphate receptor itr-1): located in, IDA PMID:10610772; IEA
- kin-2 (cAMP-dependent protein kinase regulatory subunit): located in, IDA PMID:2303451
- let-756 (Protein let-756): located in, EXP PMID:9331368; IEA
- lev-10 (CUB domain-containing protein): located in, IDA PMID:15457263
- lin-10 (Protein lin-10): located in, NAS PMID:9753323
- lin-2 (Protein lin-2): located in, NAS PMID:9753323
- lin-3 (EGF-like domain-containing protein;Protein lin-3): located in, NAS PMID:1641037; IEA
- lnp-1 (Endoplasmic reticulum junction formation protein lunapark;Endoplasmic reticulum junction formation protein lunapark-1): located in, IDA PMID:18279315
- maa-1 (ACB domain-containing protein): located in, IDA PMID:16870706
- mca-1: located in, IDA PMID:9933625; IEA
- mec-4 (Degenerin mec-4): located in, IDA PMID:8655580; IEA
- mel-26 (Protein maternal effect lethal 26;Protein roadkill): located in, IDA PMID:19361490
- mtm-6 (Phosphatidylinositol-3,5-bisphosphate 3-phosphatase MTMR6;phosphatidylinositol-3,5-bisphosphate 3-phosphatase): located in, EXP PMID:14565969; IEA
- mtm-9 (Myotubularin-related protein 9): located in, EXP PMID:14565969; IEA
- nhx-9 (putative Na(+)/H(+) antiporter nhx-9): located in, NAS PMID:8382340; IEA
- oct-1 (Organic cation transporter 1): located in, NAS PMID:10209228; IEA
- oig-1 (Immunoglobulin domain-containing protein oig-1): located in, EXP PMID:26387713; IEA
- osta-1 (Organic solute transporter alpha-like protein 1): is active in, IBA | located in, ISS; IEA
- osta-2 (Organic solute transporter alpha-like protein 2): is active in, IBA | located in, ISS; IEA
- osta-3 (Organic solute transporter alpha-like protein 3): is active in, IBA | located in, ISS; IEA
- pak-1 (Serine/threonine-protein kinase pak-1): located in, IDA PMID:8824291
- par-3 (PDZ domain-containing protein;Partitioning defective protein 3): located in, IDA PMID:8521491
- pen-2 (Gamma-secretase subunit pen-2): located in, IDA PMID:12110170
- pkc-2 (Protein kinase C;Protein kinase C-like 2): located in, IDA PMID:9045693
- pkc-3 (Protein kinase C-like 3): located in, IDA PMID:9422779
- pkd-2 (Polycystin-2): is active in, IBA | located in, IDA PMID:11553327; IEA
- pmr-1 (Calcium-transporting ATPase): located in, IDA PMID:11134055; IEA
- pry-1 (Axin-like protein pry-1): located in, IDA PMID:12023307
- rgl-1 (Ral guanine nucleotide dissociation stimulator-like 1): located in, ISS PMID:21238927
- rhi-1 (putative rho GDP-dissociation inhibitor): is active in, IBA | located in, IDA PMID:10583406
- sand-1 (Vacuolar fusion protein MON1 homolog): located in, IDA PMID:17203072
- sdn-1 (Syndecan;putative syndecan): located in, EXP PMID:25344071; IEA
- ser-2 (G-protein coupled receptors family 1 profile domain-containing protein;Tyramine receptor Ser-2): located in, IDA PMID:12354282; IEA
- ser-7 (G-protein coupled receptors family 1 profile domain-containing protein): located in, IDA PMID:12969249; IEA
- shk-1 (Potassium voltage-gated channel protein shk-1): is active in, IBA | located in, IEA; ISS
- sid-1 (Systemic RNA interference defective protein 1): located in, NAS PMID:11834782; IEA
- sms-2 (Phosphatidylcholine:ceramide cholinephosphotransferase 2): located in, NAS PMID:14685263; IEA
- sms-3 (Putative phosphatidylcholine:ceramide cholinephosphotransferase 3;Sphingomyelin synthase-like domain-containing protein): located in, NAS PMID:14685263; IEA
- sms-5 (Sphingomyelin synthase-related 2): located in, NAS PMID:14685263; IEA
- sod-4 (Extracellular superoxide dismutase;Superoxide dismutase): located in, IDA PMID:9628580; IEA
- sqv-3 (Xylosylprotein 4-beta-galactosyltransferase): located in, IDA PMID:11005858; IEA
- sqv-8 (Galactosylgalactosylxylosylprotein 3-beta-glucuronosyltransferase sqv-8): located in, IDA PMID:11005858; IEA
- sra-11 (Serpentine receptor class alpha-11): located in, TAS PMID:16051801; IEA
- sra-13 (Serpentine receptor class alpha-13): located in, IC PMID:12736202; IEA
- srsx-3 (G-protein coupled receptors family 1 profile domain-containing protein): located in, IEA; ISM PMID:15620651
- ssu-1 (Sulfotransferase ssu-1): located in, EXP PMID:16567400; IEA
- str-2 (Serpentine receptor class r-10): located in, ISM PMID:10571181
- sup-10 (Putative potassium channel regulatory protein sup-10): located in, NAS PMID:14534247; IEA
- sup-18 (Iodotyrosine dehalogenase 1 homolog): located in, EXP PMID:24586202; IEA
- tax-4 (Cyclic nucleotide-gated channel): located in, NAS PMID:8893027; IEA
- tra-2 (Sex-determining transformer protein 2): located in, IDA PMID:10783162; IEA
- tra-3 (Calpain-5): located in, TAS PMID:8887539
- twk-18 (TWiK family of potassium channels protein 18): located in, IC PMID:11027209; IEA
- unc-105 (Degenerin-like protein unc-105): located in, IC PMID:9655510; IEA
- unc-32 (V-type proton ATPase 116 kDa subunit a 1): located in, NAS PMID:11110798; EXP PMID:11441002; IEA
- unc-40 (Netrin receptor unc-40): located in, IDA PMID:18434533
- unc-64 (Syntaxin-1A homolog): located in, IC PMID:1945043; IEA
- unc-7 (Innexin;Innexin unc-7): located in, NAS PMID:7681023
- unc-71 (Disintegrin and metalloproteinase domain-containing protein unc-71): located in, IDA PMID:8970152
- unc-84 (Nuclear migration and anchoring protein unc-84): located in, IDA PMID:11907270
- vha-1 (V-type proton ATPase 16 kDa proteolipid subunit c 1): is active in, IBA | located in, NAS PMID:9305897; IEA
- vha-11 (V-type proton ATPase subunit C): located in, EXP PMID:11441002; IEA
- vha-2 (V-type proton ATPase 16 kDa proteolipid subunit c 3): is active in, IBA | located in, NAS PMID:9305897; NAS PMID:9712884; IEA
- wts-1 (Serine/threonine-protein kinase WARTS homolog): located in, IDA (part of intestinal cell; part of P7.pppp; part of spermathecal cell; part of seam cell) PMID:19737560
- zig-5 (Zwei Ig domain protein zig-5): located in, ISS PMID:10698639
- zig-6 (Zwei Ig domain protein zig-6): located in, ISS PMID:10698639
- zipt-7.1 (Zinc transporter zipt-7.1): located in, IDA PMID:29879108; IEA

Genes annotated directly: located in, IEA (2357):
aagr-1, aagr-2, aat-1, aat-2, aat-3, aat-4, aat-5, aat-6, aat-7, aat-8, aat-9, abch-1, abcx-1, abt-2, abt-4, abt-5, abtm-1, abts-1, abts-2, abts-3, AC3.12, AC3.5, acc-1, acc-2, acc-3,
acc-4, acd-2, acd-3, acd-4, acd-5, acl-1, acl-12, acl-2, acl-4, acl-5, acn-1, acp-1, acr-10, acr-11, acr-14, acr-15, acr-16, acr-17, acr-18, acr-19, acr-2, acr-20, acr-21, acr-23, acr-24,
acr-25, acr-3, acr-5, acr-6, acr-7, acr-8, acr-9, acy-1, acy-2, acy-3, acy-4, ador-1, aex-2, aex-6, aexr-1, aexr-2, aexr-3, agef-1, AH6.3, AH9.1, AH9.4, akap-1, algn-10, algn-2, amt-1,
amt-2, amt-3, amt-4, anc-1, anoh-1, anoh-2, ant-1.1, ant-1.2, ant-1.3, ant-1.4, apa-2, aph-1, aph-2, apl-1, aps-2, apt-9, apx-1, aqp-1, aqp-10, aqp-11, aqp-12, aqp-2, aqp-3, aqp-4, aqp-5,
aqp-6, aqp-7, aqp-8, aqp-9, arf-6, arg-1, arv-1, asic-1, asic-2, atf-6, atrn-1, avr-15, B0024.15, B0034.5, B0041.5, B0205.4, B0228.6, B0244.10, B0244.15, B0244.16, B0244.17, B0244.4, B0244.5, B0244.7, B0252.3,
B0273.115, B0285.6, B0303.11, B0310.1, B0310.3, B0348.1, B0348.2, B0361.11, B0393.7, B0416.3, B0454.6, B0495.9, B0511.12, B0554.5, B0554.7, B0563.6, bah-1, bah-2, BAH-4, bath-37, best-10, best-11, best-14, best-16, best-19,
best-20, best-21, best-23, best-3, best-4, best-6, best-7, best-8, bre-2, bre-4, bre-5, bug-1, bus-12, bus-17, bus-19, bus-2, bus-4, bus-8B, C01B4.7, C01B4.8, C02B10.3, C02D5.2, C02F5.13, C02H6.1, C03A3.2,
C03B8.3, C05B5.2, C05D9.3, C06E1.7, C06H5.6, C07A9.12, C08A9.3, C08D8.1, C08E8.1, C09B9.85, C09E8.1, C09F12.3, C09F5.1, C14B9.10, C14C10.1, C14C6.3, C15A11.4, C15A11.7, C15H9.4, C16D9.6, C17A2.3, C17A2.4, C17H11.1, C17H11.6, C17H12.2,
C18B2.2, C18D1.2, C18G1.8, C18H9.5, C24A8.6, C25E10.4, C25E10.5, C25F9.13, C27A7.3, C27C12.4, C27D6.3, C29G2.6, C30A5.10, C30E1.4, C30G7.5, C31B8.9, C33F10.12, C34B4.3, C34B4.5, C34C12.7, C34D10.1, C34D4.4, C34F6.10, C34F6.7, C35A5.3,
C35C5.10, C35D10.1, C35D10.10, C36C5.12, C37E2.10, C37E2.2, C37E2.3, C39B10.1, C39E9.7, C41D11.9, C42C1.19, C44C10.3, C46C11.3, C46C2.2, C46G7.1, C46G7.2, C47A4.1, C47E12.2, C47E12.3, C47E8.3, C47F8.3, C47F8.5, C47F8.6, C48B4.10, C50D2.2,
C50F2.7, C51E3.6, C53B4.3, C54C6.4, C54C8.3, C54D10.4, C54D10.5, C54F6.3, C56A3.8, cab-1, cah-6, casy-1, cat-1, catp-1, catp-2, catp-3, catp-4, catp-8, cdc-50.B, cdf-2, cdgs-1, cdh-1, cdh-10, cdh-12, cdh-3,
cdh-4, cdh-5, cdh-7, cdh-8, cdh-9, cec-4, ced-11, ced-7, ced-8, ceeh-1, cept-1, cept-2, cft-1, cfz-2, chat-1, chc-1, chca-1, che-6, che-7, cho-1, chst-1, chup-1, ckr-1, ckr-2, clc-3,
clc-31, clc-6, clc-7, clc-8, clc-9, clh-1, clh-2, clh-3, clh-4, clic-1, cln-3.1, cln-3.2, cnep-1, cng-1, cng-2, cng-3, cogc-2, cogc-3, col-71, coq-2, cox-10, cox-14, cox-15, cox-18, cox-7C,
cpt-1, cpt-3, cpt-4, cpt-5, cpt-6, crb-1, crls-1, ctc-1, ctc-2, ctc-3, cTel55X.1, cup-15, cup-4, cyc-1, cyp-13A10, cyp-36A1, D1014.2, D1046.4, D2005.6, D2023.1, dad-1, daf-1, daf-36, daf-37, daf-38,
daf-4, daf-6, daf-9, dat-1, dcar-1, dct-1, dct-15, dct-5, ddn-3, deb-1, dec-7, deg-1, deg-3, degl-1, degl-2, degt-1, del-1, del-3, del-4, del-5, del-6, del-7, del-8, del-9, delm-1,
delm-2, dep-1, des-2, dex-1, dgn-1, dhcr-7, dhhc-1, dhhc-10, dhhc-11, dhhc-12, dhhc-13, dhhc-14, dhhc-3, dhhc-4, dhhc-6, dhhc-7, dhhc-8, dhhc-9, dhod-1, dhrr-1, dhs-16, dhs-27, dhs-4, dhs-5, dlg-1,
dmsr-1, dmsr-10, dmsr-11, dmsr-12, dmsr-13, dmsr-14, dmsr-15, dmsr-16, dmsr-2, dmsr-3, dmsr-4, dmsr-5, dmsr-6, dmsr-7, dmsr-8, dmsr-9, dnj-14, dnj-2, dnj-9, dop-1, dop-2, dop-3, dop-4, dop-5, dop-6,
dpy-19, dpy-23, drd-1, drl-1, drn-1, drr-1, dsh-1, dsh-2, dsl-1, dsl-2, dsl-3, dsl-4, dsl-5, dsl-6, dsl-7, E03H4.11, E03H4.3, eak-7, eat-2, eat-20, efn-2, efn-3, efn-4, EGAP9.3, egas-1,
egas-2, egas-3, egas-4, egl-15, egl-19, egl-2, egl-23, egl-6, egli-1, elo-1, elo-2, elo-3, elo-4, elo-5, elo-6, elo-7, elo-8, elo-9, emc-3, emc-6, enpp-1, ent-1, ent-2, ent-3, ent-4,
ent-5, ent-6, ent-7, epg-4, ept-1, erd-2.1, erd-2.2, ergi-1, ergi-3, exc-1, exc-4, exl-1, exp-1, F01D5.10, F02A9.1, F07F6.2, F09A5.2, F09B12.5, F09G2.8, F10C2.5, F10C2.7, F10D2.8, F10E7.9, F10G2.1, F10G7.5,
F11A10.5, F11A10.6, F11A5.5, F11A5.9, F11E6.8, F13C5.5, F13G3.7, F13H6.5, F14B4.1, F14B6.4, F14B6.6, F14D7.6, F14E5.2, F15G9.5, F16C3.1, F16F9.1, F16F9.4, F17B5.4, F17B5.6, F17C11.12, F19C6.5, F20A1.2, F21D12.3, F21F3.7, F21G4.1,
F22B5.10, F23F1.6, F23F12.13, F23F12.3, F25B4.7, F25E5.2, F25H5.8, F26A1.7, F26A1.8, F26D2.3, F26F2.7, F27C1.2, F27D4.7, F27E5.5, F28C6.8, F28H1.4, F31D5.1, F31D5.2, F31E8.4, F31F4.11, F31F4.17, F32D1.3, F32D8.14, F32E10.8, F32H5.4,
F33D4.4, F35C8.5, F35D11.3, F35H10.10, F35H8.2, F36D1.8, F36D4.4, F36G3.3, F36G9.3, F38B6.6, F38E1.6, F39F10.5, F39G3.4, F39G3.5, F40A3.7, F40B5.2, F40C5.1, F41C3.2, F41D3.6, F41E7.2, F41H10.5, F41H8.1, F43G9.13, F44E2.4, F44E7.7,
F45E10.2, F46C5.1, F46C5.2, F46C5.7, F47B3.3, F47B8.10, F47E1.2, F47E1.4, F48B9.8, F48F7.3, F49B2.6, F49C12.12, F49C12.6, F49D11.3, F49D11.6, F49E11.2, F49E12.10, F52D10.4, F52F10.2, F53B1.8, F53B3.5, F53F10.8, F54C8.6, F54D1.6, F54E2.9,
F55B12.2, F56A11.4, F56A4.10, F56A4.12, F56B3.6, F56F4.3, F56H6.1, F56H6.13, F56H6.4, F57B1.1, F57B1.9, F57C9.6, F57G9.7, F58F12.1, F58G11.4, F58G6.3, F58G6.7, F59A1.13, F59A1.15, F59B10.3, F59B10.4, F59B10.6, F59D12.3, F59F5.3, fard-1,
fat-1, fat-2, fat-5, fat-6, fat-7, fath-1, fbxa-199, fer-1, fld-1, flr-4, flwr-1, fmi-1, fmil-1, folt-1, folt-2, folt-3, fpn-1.1, fpn-1.2, frpr-1, frpr-10, frpr-14, frpr-15, frpr-17, frpr-19, frpr-2,
frpr-21, frpr-5, frpr-7, frpr-8, frpr-9, fshr-1, fut-1, fut-2, fut-3, fut-5, fut-6, fut-8, fzo-1, gab-1, gadr-3, gar-1, gar-2, gar-3, gbb-1, gbb-2, gcp-2.1, gcy-1, gcy-13, gcy-22, gcy-28,
gem-1, glam-1, glb-33, glc-1, glc-2, glc-4, glct-1, glct-2, glct-3, glct-4, glct-5, glct-6, gldi-2, glo-1, glp-1, glr-1, glr-2, glr-3, glr-4, glr-5, glr-6, glr-7, glr-8, glt-1, glt-3,
glt-4, glt-5, glt-6, glt-7, gly-1, gly-15, gly-16, gly-17, gly-18, gly-19, gly-20, gly-21, gnrr-1, gnrr-2, gnrr-3, gnrr-4, gnrr-5, gnrr-6, gnrr-7, gon-2, gos-28, gpa-9, gpaa-1, gpap-1, gpdh-3,
gphr-1, gphr-2, gpr-158, gtl-1, gtl-2, gtnt-1, gtnt-10, gtnt-11, gtnt-12, gtnt-13, gtnt-14, gtnt-15, gtnt-16, gtnt-17, gtnt-18, gtnt-19, gtnt-2, gtnt-20, gtnt-21, gtnt-22, gtnt-23, gtnt-24, gtnt-25, gtnt-26, gtnt-27,
gtnt-28, gtnt-29, gtnt-3, gtnt-30, gtnt-31, gtnt-32, gtnt-33, gtnt-34, gtnt-35, gtnt-36, gtnt-37, gtnt-38, gtnt-39, gtnt-4, gtnt-40, gtnt-41, gtnt-42, gtnt-43, gtnt-44, gtnt-45, gtnt-46, gtnt-47, gtnt-48, gtnt-49, gtnt-5,
gtnt-50, gtnt-51, gtnt-52, gtnt-53, gtnt-54, gtnt-55, gtnt-56, gtnt-57, gtnt-58, gtnt-6, gtnt-7, gtnt-8, gtnt-9, gur-3, H05L14.2, H09F14.1, H10E21.5, H11E01.2, H41C03.3, hhat-1, hhat-2, hmit-1.1, hmit-1.2, hmit-1.3, hmr-1,
hop-1, hpo-12, hpo-13, hpo-30, hpo-8, hrdl-1, hrg-5, hrg-6, hsd-1, hst-2, hum-7, hyl-1, hyl-2, icmt-1, igcm-1, igcm-3, igcm-4, iglr-2, ile-1, ile-2, immp-1, immp-2, imp-1, imp-2, imp-3,
inx-13, inx-15, inx-18, inx-20, inx-21, inx-22, inx-9, irk-1, irk-2, irk-3, isp-1, itm-2, jamp-1, jbts-14, jtr-1, K01A12.3, K02G10.5, K03H6.1, K03H6.5, K04G2.9, K05F1.6, K06H6.5, K07F5.12, K07H8.2, K07H8.8,
K08B5.1, K08C7.1, K08F4.3, K09C4.2, K09E9.1, K09G1.1, K10B2.4, K11C4.2, K11D9.3, K11E4.6, K11G9.5, K11H12.8, K12C11.3, K12C11.6, K12C11.7, K12H6.6, kcc-1, kcc-2, kcc-3, kcnl-1, kcnl-2, kcnl-3, kcnl-4, kmo-1, lact-2,
lag-2, lagr-1, lat-1, lat-2, ldp-1, lelo-2, let-60, lev-1, lev-8, lgc-1, lgc-10, lgc-11, lgc-12, lgc-13, lgc-14, lgc-15, lgc-16, lgc-17, lgc-18, lgc-19, lgc-20, lgc-21, lgc-22, lgc-23, lgc-24,
lgc-25, lgc-26, lgc-27, lgc-28, lgc-29, lgc-30, lgc-31, lgc-32, lgc-33, lgc-34, lgc-35, lgc-36, lgc-37, lgc-38, lgc-39, lgc-4, lgc-40, lgc-41, lgc-42, lgc-43, lgc-44, lgc-45, lgc-46, lgc-47, lgc-48,
lgc-49, lgc-5, lgc-50, lgc-51, lgc-52, lgc-53, lgc-54, lgc-55, lgc-56, lgc-57, lgc-58, lgc-6, lgc-7, lgc-8, lgc-9, lhfp-4, lin-12, lite-1, lmp-1, lmp-2, lron-9, lrp-1, lrp-2, lrpc-1, lrx-1,
lst-6, M01A8.1, M01E11.1, M02B1.3, M03A1.3, M03A1.8, M03F8.6, M03F8.7, M110.3, M117.1, M162.5, M28.9, M60.6, M79.2, magi-1, mam-1, mam-2, mam-3, mam-5, mam-6, mam-7, mam-8, mans-1, mans-2, marc-1,
marc-2, marc-6, mboa-1, mca-2, mca-3, mct-1, mct-2, mct-3, mct-4, mct-5, mct-6, mec-10, mec-2, mev-1, mfsc-1, mfsd-10, mfsd-11, mfsd-12, mfsd-13.1, mfsd-13.2, mfsd-8.1, mfsd-8.2, mfsd-8.3, mfsd-8.4, mgl-1,
mgl-2, mgl-3, mics-1, mig-1, mig-21, mks-2, mlt-10, mod-1, mod-5, mom-5, mpdu-1, mpz-1, mrp-1, mrp-2, mrp-3, mrp-4, mrp-6, mrp-7, mrp-8, mtch-1, mth-1, mth-2, mtig-1, nac-1, nac-2,
nac-3, nca-2, ncam-1, ncap-1, nceh-1, ncr-1, ncr-2, ncx-2, ncx-4, ncx-5, ND1, ndua-12, ndua-13, ndus-8, nep-1, nep-2, nhx-1, nhx-2, nhx-3, nhx-5, nhx-6, nipi-4, nkb-2, nkcc-1, nmgp-1,
nmr-2, nmur-1, nmur-2, nmur-3, npp-24, npp-25, npr-1, npr-10, npr-11, npr-12, npr-13, npr-14, npr-15, npr-16, npr-17, npr-18, npr-19, npr-2, npr-20, npr-21, npr-22, npr-23, npr-24, npr-25, npr-26,
npr-27, npr-28, npr-29, npr-3, npr-30, npr-31, npr-32, npr-33, npr-34, npr-35, npr-36, npr-38, npr-39, npr-4, npr-40, npr-41, npr-42, npr-43, npr-44, npr-5, npr-6, npr-7, npr-8, npr-9, nra-2,
nrf-6, nrx-1, nstp-1, nstp-3, nstp-4, nstp-5, nstp-6, nstp-7, nstp-8, nstp-9, nsy-4, nte-1, nte-2, nucb-1, num-1, nuo-2, ocr-1, ocr-2, ocr-3, ocr-4, oct-2, octr-1, ooc-3, ostd-1, otpl-1,
otpl-2, otpl-3, otpl-4, otpl-5, otpl-6, otpl-7, otpl-8, oxa-1, pamn-1, paqr-1, paqr-2, paqr-3, pat-2, pbo-4, pbo-5, pbo-6, pcdr-1, pdfr-1, pdzd-8, pept-1, pept-2, pept-3, pes-23, pezo-1, pgal-1,
pghm-1, phb-1, phb-2, pho-1, pigc-1, pigg-1, pigm-1, pign-1, pigq-1, pigu-1, pigw-1, pisy-1, pitr-1, pitr-2, pitr-3, pitr-4, pitr-5, pitr-6, pkc-1, plep-1, plpp-1.1, plpp-1.2, plpp-1.3, plpr-1, pmp-1,
pmp-2, pmp-3, pmp-4, pmp-5, pmpl-1, pqn-25, prmn-1, prx-1, prx-13, prx-6, ptc-1, ptr-1, ptr-11, ptr-12, ptr-13, ptr-14, ptr-15, ptr-16, ptr-17, ptr-18, ptr-19, ptr-2, ptr-20, ptr-21, ptr-22

GO term: membrane
A lipid bilayer along with all the proteins and protein complexes embedded in it and attached to it.
Identifier: GO:0016020
Parent terms: is a cellular anatomical structure
Child terms with annotated genes: plasma membrane (1923); clathrin-coated pit (11); outer membrane (53); extrinsic component of membrane (52); organelle membrane (1287); phagophore assembly site membrane (13); nuclear outer membrane-endoplasmic reticulum membrane network (379); coated membrane (36); side of membrane (94); plasma membrane region (461); membrane protein complex (483); membrane microdomain (47)
